Organism: Schizosaccharomyces pombe
Source: Gene Ontology annotations
Aspect: biological process
Evidence codes: IBA biological aspect of ancestor; IEA electronic annotation; IGI genetic interaction; ISS sequence or structural similarity

Genes annotated directly (3):
- cbf5 (pseudouridylate synthase Cbf5): involved in, IBA
- nhp2 (box H/ACA snoRNP complex subunit Nhp2): involved in, IGI with SGD:S000002367 PMID:10502409; ISS; IBA; IEA
- nop10 (snoRNP complex protein): involved in, IBA

Further genes annotated to more specific terms (4):
pus7, gar1, pus9, tsr3

GO term: rRNA pseudouridine synthesis
The intramolecular conversion of uridine to pseudouridine in an rRNA molecule.
Identifier: GO:0031118
Parent terms: is a rRNA modification; is a pseudouridine synthesis
Child terms with annotated genes: snoRNA guided rRNA pseudouridine synthesis (4); enzyme-directed rRNA pseudouridine synthesis (3)
